Organism: Homo sapiens
Source: ENCORI (starBase), predicted sites supported by Argonaute CLIP-seq

Targets (2117):
MTDH ERLEC1 CKAP4 CHMP7 MAPKAP1 PRKDC MFSD1 FAR1 HNRNPR IPMK ACTG1 VEGFA ETS1 IGF2BP1 NFKBIZ GPR176 RETSAT MSMO1 CARD8 OTUD6B M6PR SPSB1 RUNDC3B GOLPH3L MMS22L
IL1RAP ARL5B FAM107B SLC5A6 CHSY1 ACLY SOCS5 SEMA3A MBNL2 TNKS2 DUSP6 GNB1 INHBB PECAM1 SON GNPTAB RPL10 NFIA RTF1 RFTN1 MAPK11 CCP110 MIA-RAB4B TM9SF2 ALDH18A1
SLC38A2 APC EED PTPRD AC026786.1 YRDC RMND5B EGLN3 PLP2 CRIM1 SLAIN2 PGRMC1 CDH11 XRN1 NKRF AL138752.2 FCHO2 TSPAN15 COPB1 HTR2A SELENOI FNBP1L SREK1IP1 CPEB3 PTAR1
CCDC97 DPY30 UBE2V2 KIFBP UTP15 TADA2B IRF1 PRKAA2 SNX5 HCFC2 DNAJB1 PIP5K1A SUZ12 PPP1CB ATP6AP2 ARK2N AC008575.1 RNF11 DSTYK TRAM2 LPCAT1 DCLK1 HLF REPIN1 NIPAL3
KLHL21 CMTM4 RBMS3 GOLGA1 RYBP KCTD12 SLC7A11 KCNB1 CCND1 NR5A2 EPHA7 KIF5C ZNF624 RBM39 CASC3 MIDN GOLT1B OTULIN MID1IP1 CHMP3 SH3GLB1 RUNX3 SEL1L HMGCR GRK3
ASF1A MTRF1L GTPBP4 ZSCAN29 PIK3R1 PDCD6IP UBE3A DCUN1D1 MBTD1 AHRR PIGK LPP MAP4K3 ARID4A ARHGEF7 TFPI LTAP1 IL13RA1 PPP1R3D ZNF318 GPBP1L1 EIF5 FBXO30 MOB3B JPT2
AKIRIN1 ZBTB7B KRT80 ZMYM1 TERF2IP MGAT4C LEMD3 ZCCHC14 CBX3 TSPAN13 MTCL2 ZBTB18 PCSK1 ZFP91 PCCB ACBD3 CALM1 WSB2 TGOLN2 EPS15 GBF1 PRPF40A PRC1 CCNJL GPR27
ATP6V1G1 SEPHS1 DUSP5 HOXC11 SECISBP2L STAM2 WSB1 OSBPL3 TXNDC17 SNX15 SPART CD2AP TEAD2 CCNL2 F3 UBQLNL SECISBP2 DCAF4L2 SF1 SEPTIN11 THOC2 ZNF37A PAPSS2 GSTA4 MAN1A2
DDX3X ABL1 SUPT16H MADD ATP2B2 UBE2N FOXP1 MTPN ALKBH5 GNAI2 PDLIM5 ZFR TOPORS MEX3C GLI3 B3GALNT2 TEK NEDD4 USP31 MEAK7 ZBTB26 DYRK2 USP44 CANX E2F4
ENO2 CGGBP1 HMGA2 DCK MIEF1 RRP1B ZBTB44 PTPN11 USP33 GATAD2A BGN KDM4A SHISAL1 AJUBA HNRNPA1 HNRNPK B3GLCT ZEB1 PHF20 LIMD1 FKBP5 MAP2K1 ELOVL6 EIF1B PROSER2
ZNF532 ALG6 KIF5A SF3B3 HMG20A ANKRD12 GLS UBE2D1 CDV3 ZNF805 RAP1B ATP1B1 GTF2E2 EIF4G2 PRSS23 RNF144B SPTLC2 ARL6IP6 SLC35D1 RAD21 HIGD1A GLCCI1 ZKSCAN8 TSR1 TMEM87B
USP3 CNOT9 AKTIP TAB2 MYLIP TF GATAD2B CYBRD1 RRM2B PSME3 FHIP2A OIP5 AC004832.3 ZNF460 PRDX3 PTK2 PVR ARF6 CHD6 NR6A1 FZD5 APBB2 PEAK1 UBE2I NEO1
FBXO3 NRIP1 TMT1A NHSL3 CAPRIN1 ANXA11 GOLGB1 CYCS PIK3C2A SEH1L KIAA0232 SEC14L1 SYAP1 DPY19L4 ZNF24 TRIR PPM1A WNT5A CCPG1 DCAF7 KCTD20 GATA4 SOD2 TSPAN9 TACSTD2
SCAMP5 ATP8A2 ADIPOR2 HECA GABARAPL1 BCAT1 P4HA1 KLHL15 TNFRSF21 XIAP EPM2AIP1 CHUK ATP7A EFCAB14 ZNF449 PAXBP1 ANAPC13 FGD6 B4GALT1 ACSL3 PLXNA1 HDAC1 ANKIB1 CCDC88C IVNS1ABP
MAFF ADAMTS1 PPM1L SDC4 SLC35B4 CREB3L2 SLC25A24 MED13 BCL10 DPY19L1 RMP64 EIF1AD ATP2B4 CALCRL POLDIP3 ACAP2 RAB11FIP2 EGFR HGSNAT FZD8 TMEM64 BNC2 PPME1 CLIP1 SLC30A7
NDST1 ABHD14B PAAF1 POLR1B ACACA TFRC CMC2 GRK2 EIF3A RPA1 PSAP CTBP1 ZNF605 NNT TP53BP2 LDLR FSCN1 SFMBT2 MICALL1 CLEC11A AREL1 LUC7L2 CD164 ASPH ELAVL2
CSNK1G1 RIC8A SLC41A1 TGIF1 QTRT2 CTDSP2 MGA SMARCC1 GPC3 NISCH EZR MAL2 CBX4 TMEM41A TMEM43 THY1 CSNK2A1 RBAK YWHAZ ZNF425 SPTBN1 TOR1AIP2 RSF1 CDCA3 LRRC8A
YWHAB SERPINB9 CPTP CRKL ENY2 MAZ DCP1A STAG2 ZC3H11A ZNF395 PEG10 ZNF609 KDELR3 VAV3 KIAA1191 RAPGEF2 ZNF664 AC118553.2 PIK3R3 HIF1AN HDAC7 HELZ ZFP36L1 SOWAHC VANGL2
SRSF7 TNFAIP3 OXNAD1 LYRM1 IPO8 LASP1 ZBTB1 G3BP2 ARHGEF12 KMT5B EPB41L1 CHD2 ENAH SEPTIN8 TP53INP1 LIPA STX12 CIPC USP53 SPPL3 KMT2A ANLN SNRK CD151 KSR1
GSTK1 NUDT3 FGF2 TRIM36 SOCS3 RELL1 BMI1 PODXL TMBIM1 PRPF18 NUDT19 STX3 SCCPDH SERPINE2 GRPEL2 ASAP1 TBL1XR1 ZKSCAN1 HSPA13 RNF20 EIF4E3 NUCKS1 CASP7 TGFBR2 TACC1
MBD2 HOXB8 ZBED6 IPO9 CD46 NAP1L1 SPDL1 DYNC1LI2 KLC1 TTC3 PFKFB3 BLOC1S5-TXNDC5 AKT3 PDS5B SFXN2 HAUS5 CXCL12 WEE1 HP1BP3 CMTM6 SLC11A2 ARFGEF1 WDR37 EDEM3 WWTR1
DYRK1A SLC38A9 NR4A3 YDJC RIGI EFNA5 CHP1 COMMD8 TMF1 MICU1 RRM1 MXD1 SNRNP35 FTO CARD10 ATP11C SWAP70 TPD52 QDPR NACC1 CDH1 CITED2 TRIP6 SETDB2 SRPK2
VAMP2 ZNF440 TMEM123 ATXN7L1 TTC33 MOB1B SMIM13 SRPK1 KCNK1 GLIPR1 IREB2 KAT7 CHN1 NEBL COPZ1 TRAPPC14 DNAJC30 VCPIP1 ZNF81 SRPRB ZFHX4 ZNF721 ERBIN RABEP1 CNTNAP2
PEX2 KLF11 RAF1 MKLN1 SCARB2 SS18L1 MAP3K7 ATP2B1 LRRC8B PIP4K2B C6orf120 KLHDC10 WASF3 GLT1D1 CCDC9B KHNYN USP14 TBL1X ATP6V0A1 SIPA1L1 BTRC ST8SIA3 NCK1 PLK2 SF3B1
CACNB4 PRTG PSD3 NCOA4 FGF13 NUAK2 RGS7BP LIMA1 LDHA CPED1 IQGAP1 WDR35 RUNDC3A ITCH SLC71A1 LYSMD3 IGF1R ZC3HAV1L NKX3-1 SACK1D CBX2 PURB CREB1 USP47 PLN
CHIC1 FBXO21 CARNMT1 NFYA RC3H1 TRIM22 ATP6V0E2 ERLIN2 ZDHHC13 PRRC1 LIN9 FDX1 TRIM33 CLASP2 HYCC2 ERCC6 CACNA1I CYLD SRSF9 PPAT PLEKHB2 CBFB SLC38A1 ZBTB47 TMEM267
PMAIP1 NDFIP2 RYK MEF2D ENPP5 OPA3 RCOR3 MYL12B HSPG2 PARP1 AQR STEAP3 APP PRKD3 CSRNP2 SERTAD2 TSPAN14 NLGN2 LMBRD2 SEPTIN10 TMEM209 ELAVL1 PCDH7 CAB39 MGAT4A
TENT4A PPP2CB DNAJB6 HELLS AHR IPO7 UBE2W ABL2 PTPN4 SYPL2 MAP2 BAALC JPT1 NSD2 HSPA5 SNAP29 BAG2 SMARCA2 ABCA1 ALDH1A3 GTF3C3 GGA3 SSR3 ERI2 SYVN1
AMMECR1L PAPOLA KMT2C DERPC NF1 SLC31A2 PDXK ATXN1 AEBP2 NIBAN2 GDE1 SMARCA1 PTPRG MRPL35 FNDC3B ASB1 TMED4 RNF141 CCDC93 NRP1 TTL WBP2 TCEAL9 ANTXR1 BACH1
RAB14 SUB1 KLF12 FRS2 LIN28B H2AZ2 SPTAN1 SRSF5 MSL1 NACC2 PYGO1 CDH5 FLNA NPTX1 TSC1 HNRNPD MCFD2 TMEM127 ADIPOR1 PRDX1 MYCBP KDR PLAG1 ALDH9A1 SLC12A2
KPNA4 SEMA6A PATL1 ATP11B TUB TUBE1 RHOB RCOR1 CMPK1 VPS13A SMAD2 RALA GMPS POLR2D MARCKSL1 PMEPA1 JADE2 MCL1 DVL3 EFNA1 VPS39 AC068831.6 PRCP IGFBP5 CCNT1
NAPEPLD TP53INP2 CRTAP NRP2 ADGRF5 EFR3A DNAJA2 B4GALT6 BRI3BP ZNFX1 ZBTB41 ZNF268 INTS2 PDE4B PAK2 CCDC90B NIN PLEKHG1 CCN3 PITPNA OXR1 SIPA1L3 TTLL12 MXI1 LYPD3
ZMPSTE24 TRPS1 JARID2 WNT5B IRS2 GXYLT1 AKAP13 ATP6V1C1 MDM4 ELOVL5 PANK3 LZTS2 DST RAB1B MUL1 AZIN1 ARL2BP SPIN4 DCTN5 PRKAB2 PPFIBP1 WDR5 MECP2 ARPC5 CRYBG3
LRP6 FAM53C ST6GAL1 CDC50A HNRNPA3 PDCD6-AHRR CAMK4 C1orf226 TMEM60 UBE2J1 CCDC88A ZNF654 MRE11 AC126283.1 PPP1R15B PRP4K LRRC1 ZDBF2 KRABD5 SNX10 SRP72 CCDC120 SHISA5 VAPA AL591806.2
SELENOW SPIN1 PRPS2 NKAPD1 SYNCRIP EPB41L4B TBC1D10B ZC3H6 CCDC117 PEX14 TRIM37 SLITRK5 ALG13 RAC1 TUBA1B HDAC4 DCP2 GFOD1 RAP2B FSTL1 LNPK COL4A1 MEX3A YWHAQ SRPRA
TMEM161B GNAI3 DCUN1D4 WIPF2 PIK3R2 MPLKIP XBP1 CRLF3 TET2 FGFR1 CXCL2 NUBPL MTCH1 ZNF704 TIMP3 COMMD5 NUDCD3 CD109 PPM1G CSRNP3 BIRC2 PPP1CC LYPLAL1 DCBLD2 ZFAND5
LRATD2 SELENON TGFB2 ZNF91 CHIC2 U2SURP MAPK8IP3 YTHDF3 WDR1 SRSF2 CTSB EHD1 BLOC1S4 PRELID3B UBE2K AGPAT5 TSPYL4 ZSWIM3 UBXN2B RHOBTB3 AMOTL1 ZNHIT1 PALLD PHACTR2 LGALSL
PPARD ZNF451 PDE3A SOS2 NPAS3 SREK1 C9orf152 SLC18B1 TPM3 CHMP2B ADNP STRN VAMP8 NBN RAP1GAP2 NPC2 TNPO3 UBL3 TEAD1 CD47 RTL6 AGO4 NEMP1 SLC19A2 KLHL7
LOXL2 TMX1 GLDN ELMOD1 LCOR STAT3 ATP6V1B2 SHCBP1 SSH2 PER2 RTL10 UPF2 CCND2 MAPK10 PCGF3 GGA1 PDPR SLC4A7 VEZF1 NAA25 BAG3 SDC2 PYGO2 MTMR2 EEA1
TERF2 TES S1PR2 ACVR2A GLE1 AGO2 MAT2A BUB3 PIGM KIT NR4A1 ZSWIM6 ARFGEF2 F5 FAM168B RFX7 RPE RAB5B NFIX DNAJC21 REPS2 GCNT2 MRPL42 PDP1 CPSF7
PHF8 KIF1A POGZ PHF13 MYO5A UTY SLC16A3 EIF4EBP2 KIF1B IGF2 CSTF1 ZNF286A EIF3H PAQR3 UNKL MMD CNOT1 MOSMO XRCC5 COL6A1 SLC1A2 LONP2 DYNLT1 EVC SLC26A2
MPDU1 CTDSPL TGFBR3 ARF4 TMEM248 SMC5 TPGS2 SLC5A3 FBXL17 KBTBD11 DSTN RPS23 NAA30 BPNT2 HS3ST3B1 COQ9 SSR1 CALM3 GALNT2 POLR3D PSIP1 SOX11 FAM199X STK35 EFNA3
RAB21 TENT5A VCF1 IGFBP3 PTCH1 UCHL1 SESTD1 PXN IKZF1 VPS28 PRKCB NAA15 PHF12 LBR SLC35E1 SPOP FNDC3A MYO1C AFTPH TBC1D13 PTTG1IP PFKL STXBP5 AL135905.2 SUMF1
ZBTB38 SYNRG MME IDH1 UBE2C ZNF217 ONECUT2 UTP11 XPO4 EIF4E TMED7 GNB4 LGR4 ADGRL4 HMGA1 HNRNPUL1 SUGP2 SLC25A37 CCDC71L PRRT3 GNG2 ITGB8 SHANK2 TMEM245 RAB3GAP2
YWHAG HNRNPH3 RBM22 PDK4 MAOB CDH13 ZNF655 GDI1 SMCHD1 AP1G1 AC108488.2 MIER1 RITA1 SLC35G2 LRRC58 RAB12 PRKAR1A CNN3 SH3BP4 ZBTB43 NFIL3 UGGT1 TENT4B PHLDB1 ACTR1A
DMAC1 SLC39A6 STMP1 HIPK1 DDX3Y COL12A1 NOP10 ZNF148 MAX SH3BP5 SLC6A9 MAP7D2 ADGRG1 SEC23B RNF217 NSUN4 MED14 RLIM MAPK14 MAP3K2 FAM241A TBC1D2B RNF213 DTD2 ELL2
STIM1 TOB1 STX6 ALDH7A1 CD44 TRIM25 BET1L OSBPL8 DNAJC16 PHTF2 HOXA10 SPARC PHF6 G3BP1 NUP155 KREMEN1 DICER1 CBL RAD23B SLC7A1 MACF1 MANEA TM4SF1 PLP1 TSPYL1
UBXN7 LAMP2 TTBK2 VGLL4 RBM47 SPTSSB RPS10-NUDT3 ZNF212 IL6ST NAV2 TXNRD1 PYGB NIPSNAP1 ESR1 SLC7A2 PDCL HSDL1 PDS5A QKI CFAP97 E2F2 KIF14 USP9X TUBB3 ZNF365
RSBN1 ATL2 CALD1 ZNF428 CYTH1 RNF152 HIPK3 FEN1 SOX7 AASDHPPT WWC3 YPEL5 AACS TECPR2 TUBB6 SIRT1 TMEM14C CAMSAP2 SAR1A MICU2 KPNA6 TNS1 NOTCH2 SIKE1 NUS1
DPAGT1 DLG1 TBC1D4 MAP4K4 NET1 S1PR1 COL5A2 TMEM268 CEPT1 NCLN SORCS2 PPP1R12B FOXN2 ANXA4 CREBL2 MMGT1 DPYSL2 TMOD2 SLC25A36 CELF2 WDR72 RRAS2 APLN UBA6 DKC1
EHD4 TRABD DENND11 DAAM1 PDIK1L HMGN4 TIGAR EMP1 TCF4 ATF7 LYSMD2 ERO1A DEPDC1B ATP2A2 SLC35A4 AC092143.1 KCNC4 AMMECR1 CHST15 YTHDF2 CADM3 PARP4 ARHGAP5 ZNF106 RND3
ENDOD1 MSN CD59 MRGBP ARHGEF11 DNAJC14 FRY MRPL19 YAP1 PGR PPTC7 LMO7 CYTL1 ZBTB34 DCAF12 PFN2 GNL3L SMTN RAB8B ASXL1 TNPO2 NCS1 GLMP ZNF747 RTN4
GOLGA5 FZD3 CDCA5 CNR1 LEPROTL1 CYB5D1 CHGB SACM1L AMN1 SRP68 LIN54 GPR107 IST1 MTUS1 GALNT7 MED1 PCDH9 TMEM184C AIRIM BDKRB2 CAPZA1 TFF3 MKX KTN1 AC244197.3
COPS7B RNF144A USP21 SSU72 TOLLIP ITPRIPL2 ZNF267 ZNF644 NCBP2 PPP2R5D SRSF12 TNRC6A NUMBL RAB18 KLC2 C4orf46 WDR26 SC5D SKI NF2 RMI2 RAI14 ELK4 SRD5A1 CHMP5
TCF3 NIPSNAP3A PIP4K2C WDR82 CBX5 THSD4 NRAS CTDSPL2 ADAM9 PAN2 ABI2 TMED9 FLRT2 VPS36 SRF SLC22A23 MAPKAPK2 PIKFYVE ZNF579 MLEC CDCA8 ARF3 STAU2 FNIP1 BPTF
TPMT EEF1A1 KDM2A EIF3J TMPO NFAT5 N4BP1 ICE1 BCL9L RAP2C TMEFF2 BAZ2A IBA57 ZRANB2 LTN1 ILF3 TMED10 SEC24A IP6K2 KAZN INPP5A MSANTD4 POLR1F SETD7 MTMR4
STX7 FEM1C RPTOR REV3L ZNF207 FAM53B UBN1 GUCY1B1 TGFA CREBZF PRKCA TOR1AIP1 COL2A1 SUCO GRB2 PPP2R5E VAPB FOXG1 ARL2-SNX15 VPS37C TMEM170B TMX3 LIN7C ANO6 CHTF8
TRUB1 PRKACB IDS MAP4K5 RAB22A ARL6IP1 ODC1 AP2B1 COPRS SAMD10 GNAQ LRRC8C SLC39A9 BACE2 SLC6A15 EEIG2 AC132217.2 RPS6KB1 SLC25A40 EIF4B SLC30A6 STRN3 NUP50 DHX40 PFKFB2
CTTNBP2NL TLL1 ARID2 ZBTB5 RSRC2 GLRX2 TRAFD1 UBE2Z HDLBP ALG10B CAMK2D ELF1 UBE2D3 ZBED4 BLCAP FOXK1 SENP1 TMCO1 AGO1 ARCN1 MTMR6 RSPRY1 GRHL3 TRDN MTAP
TTC14 MON2 SOX4 ZNF292 DOHH FAT1 HOXA9 ABCD3 SSX2IP ZIC5 PEX26 COPS8 ETAA1 SPRY4 CCSER2 AFF4 EIF4A2 KDM7A CEP170B ZNF697 SMC2 ZNRF3 ZXDB SORBS2 SLC30A9
DDX60L TMEM100 AMOT SETX SP3 DENND6A F11R LARP1 TMEM9 ALG11 TET3 ZFPL1 PKN2 TMEM167A DHTKD1 IRS1 RTN3 SESN1 OTUD4 OSBPL1A ACSS2 HNRNPA0 CRACDL CLN6 BCL2L11
TOP2B CDK5R1 STRN4 USP42 ADGRE5 PLBD2 CASZ1 CCNE2 VOPP1 JCAD SH3BP2 PCGF5 GNS CISD1 KIF5B STARD7 TMED5 C12orf75 PLXNA2 ZFX RNF169 ORC6 RAB4B MAGEE1 SLC52A2
PXDN ACVR2B AXIN2 FARP1 DYNC1I2 PISD FHDC1 TSPAN12 BBX UNC119B ZFP36 ITGAV SRSF1 ARPP19 GATA2 VKORC1L1 PBRM1 PPIP5K2 WDFY1 PTBP3 CHD3 OGT SATB1 ADAMTS5 ZNF706
TMEM47 GREM1 KLHL24 UACA CPD EXOC5 WWC2 MTCH2 STMN3 RHOQ DAB2IP PCMTD2 EXOSC2 STT3A BLTP3A AL353671.1 AP1AR SYTL4 MAFG TICRR CLPTM1L NADK SELENOS TNRC6B CEMIP
MGAT3 SPECC1L RNF114 HYCC1 HOXB7 SCAMP4 SLC44A1 ACSL4 ZNF543 SLC35A2 USP37 SNX12 SIX4 APOOL CD93 TMEM154 PTGS2 SERP1 NAGA C3orf52 EBF3 MPZL1 ATP9A COQ10B GSK3A
BIRC5 TCP1 CUL2 HNRNPA2B1 PLA2G12A THNSL1 STC2 AGL RSRP1 SERBP1 ZFP36L2 ASCC3 UBQLN1 USP6NL RIMS3 SBNO1 SVIP SGMS1 NKTR VBP1 YAE1 ZNF275 SPRED2 GK5 UBN2
ZDHHC17 AXL AMD1 OTUD3 ARPC4 LSM14A MYO10 PLAGL2 DESI2 UHMK1 PCID2 PAG1 SAP130 TMEM106B NFIB FAM8A1 HNRNPUL2 FOXK2 CBX1 UTP14C ORMDL1 UBE3C SPTY2D1 RDH11 WASF1
FHL3 STK4 MINPP1 NR2C2 WASHC4 RAPGEF6 FLVCR1 OSBP ARPP21 HNRNPU GIMAP6 MSRB3 ZC3HAV1 GNA13 ZC3H12C ARSK BNIP3L GAPVD1 RAB6A DHCR24 FOXQ1 GRIPAP1 APOLD1 ARHGAP12 BRWD1
DDAH1 EPSTI1 AL035078.4 SLC17A5 TMEM168 CORO1C RBM3 ORC4 MIDEAS CHST10 BCLAF1 HIPK2 NEURL1B KIF3A AP1S2 ATP1B3 MARCKS SYNJ2 SGPL1 MAN1A1 PKIA GPATCH2L ARL4D RNF34 SLC35D2
TUBA1C PDE5A PHLPP2 PACS1 PRKX CHD9 SLCO2B1 MAD2L1 SNTB2 POLE3 RAB11FIP5 GID8 FBXO25 NUP153 LARP4 MRPL50 RPL15 TLNRD1 PLOD1 ABHD5 RCN1 RAD1 DIAPH1 ADAM10 ATF2
CASP2 PIP5K1C MTA2 SLC31A1 SRP9 ETF1 GFRA1 SDC1 KLHL28 TRRAP YTHDC2 TEPSIN GABRA4 MTERF4 TM9SF3 TNS3 CEP350 MIB1 COL1A1 GATD1 CLIC4 DGCR2 PDE4DIP CLDND1 BEND3
RECK KPNB1 SDE2 UBE2J2 SREBF2 SYT5 SRGAP1 CELSR2 SLC39A14 PDIA6 ST13 FOXJ3 KHDC4 RBBP5 SLC71A2 DCTN6 TXNDC5 CLOCK KPNA3 ZMYM4 IL6R RFWD3 HHIP CDK2AP2 POLR2M
TGS1 JADE3 NOL12 RNASEH1 GFOD2 ANKRD52 DUSP3 NOLC1 DIO2 LNPEP DBNL SKP1 LIFR GRSF1 TOP2A CNOT6 ELOVL1 H1-0 RBMS1 HMMR SMG1 RFTN2 CALU NUDT11 PRKAA1
NUDT21 FBXO28 VGLL3 BAZ1B KLF3 DDX17 ENPP4 SPOPL MAP1B THAP12 RGS2 APOL6 ZBTB7A PPFIA1 KDM5A CCDC6 GYS1 CDC37 ZNF343 JRK ATP6V1D AGFG1 FLCN CMTM3 SCD
SIAH1 CPNE8 AC015813.2 SYPL1 HOXC8 CLDN1 SMURF1 PGAP2 SCOC KDELR2 SEPTIN9 CUX1 SLFN11 E2F3 ZNF764 CEP97 NAV1 RAB6B PDE7B CADM4 PLEKHA1 AFAP1 NAA60 RETREG2 FBXW11
EDA SMAD3 LIMK1 CA12 POU3F2 TMEM263 ANKRD13C BECN1 PITPNC1 STC1 FBXL20 MACROH2A1 FKBP1A ALG2 SEC24D MTHFR RBM26 HMOX1 LMO4 SLC9D1 PI4K2A PPP4R2 CDC25B SH3PXD2A SEPTIN2
LRRC57 SIAH2 PTBP1 PTP4A1 ICAM1 YES1 DCAF8 ETNK1 HOXC10 NRCAM CCNT2 PLEC PAPOLG DPP8 SERTAD3 SUSD6 STXBP1 HACD2 DNAJC6 RPL38 BEX4 ETV1 UQCC1 SGPP1 BCORL1
SPATA2 SNX9 ATF3 CNNM4 TAOK1 C19orf47 INO80D GLIS3 SLC25A13 MYOF SPN HMGXB4 ARLN MED28 EOGT GPAM LPL NIPA1 CELF1 MKRN1 POU2F1 SUMO2 TMEM250 RGL1 ZNF264
DIP2B TBC1D14 GSK3B TRIB1 GMFB PNISR ZNF512 STAM INSIG1 RPL23 ACADS NDUFB5 E2F5 COG3 PUS7 PCSK7 DIPK2A E2F1 CDK1 SPATA33 GJC1 STYX GAN FOXN3 HOXD1
SPCS3 PGAP1 NUFIP2 MEGF9 PPP6C EHBP1 ID4 LXN GNG12 COIL ENTPD6 RDH10 MED13L VHL TNKS CPSF6 AC019117.1 KIF2C ARHGAP18 NFATC2IP KCNE4 ARRDC3 PAFAH1B1 UTRN CLINT1
CSNK1G3 GLYR1 RORA SCD5 CENPC KLF9 TOB2 NEK4 GID4 CAP1 NREP GAD2 KLHL8 MTFP1 ITGA6 INCENP UBE2R2 PRUNE1 PDE12 FHIP2B HYOU1 RNF146 HEG1 KLHL17 TLE5
TGFBR1 GNA12 AQP4 ZFHX3 PITPNB ENTPD1 CDKN1A GNPDA1 SLC25A44 TOMM5 CACNA2D1 UGCG PTGFRN BCAT2 NRG3 KCTD3 FLT1 GIPC1 ACVR1 SLC30A1 TIMM10B ENC1 ARHGDIB NIF3L1 EIF1AX
ARPC5L TPP1 SV2A LATS2 HS6ST3 CD55 TXLNA ZNF618 FOSL2 RSPH3 CTSS WBP1L AK3 AC007192.1 C9orf78 DDHD2 POLR1A KLHL9 FKBP4 SP1 RAB2A WDFY3 PPIF BHLHE41 PCDH1
B4GALT5 ABI1 PPIA CDK6 SMARCAD1 CD53 DNM3 KCNC2 PTBP2 AMOTL2 AKAP11 AP1M1 NLN SELENOP CD9 CAPZA2 TRIB2 ZC3H4 LRP12 TRIM13 ARID3B ROBO1 PPP3CA FAM20B CGN
FRMD6 GALNT17 NSMAF NUDT16 OSTM1 RAB10 KCTD2 SAE1 HOOK1 GCC2 PDHX BLMH AURKA TXN2 HDGF PPP4R3A PAM

microRNA: hsa-miR-641
